Scc2-Scc4 cohesin loading complex
Canis lupus familiaris, Gene Ontology annotations

A eukaryotically conserved heterodimeric protein complex (comprising adherin and the chromatid cohesion factor MAU2/Scc4/Ssl3) required for the loading of a cohesin, complex onto DNA.

Identifier: GO:0090694
Synonyms: Mis4-Ssl3 cohesin loading complex
Parent terms: is a SMC loading complex
Aspect: cellular component
Evidence codes: IBA biological aspect of ancestor; IEA electronic annotation

Genes annotated directly (1):
- NIPBL (NIPBL cohesin loading factor): part of, IBA; IEA
